Compounds and their targets, Probes & Drugs
Organism: Homo sapiens
Each line gives the genes, then the name.

ESR2 (antagonist; biochemical pActivity 6.9); ESR1 (biochemical pActivity 5.65) -> PHTPP
ESR2 (biochemical pActivity 10.6); ESR1 (biochemical pActivity 9.64) -> ethinylestradiol
ESR2 (biochemical pActivity 5.15); ESR1 (biochemical pActivity 5.51) -> PD218251
ESR2 (biochemical pActivity 5.21); ESR1 (biochemical pActivity 5.96) -> PD217867
ESR2 (biochemical pActivity 5.32); ESR1 (biochemical pActivity 7.66) -> PD083978
ESR2 (biochemical pActivity 5.44); ESR1 (biochemical pActivity 5.21) -> PD179824
ESR2 (biochemical pActivity 5.51) -> PD217874
ESR2 (biochemical pActivity 5.53); ESR1 (biochemical pActivity 8.18) -> PD084682
ESR2 (biochemical pActivity 5.58); ESR1 (biochemical pActivity 7.43) -> PD082448
ESR2 (biochemical pActivity 5.58); ESR1 (biochemical pActivity 8.04) -> PD084053
ESR2 (biochemical pActivity 5.63); ESR1 (biochemical pActivity 7.89) -> PD080899
ESR2 (biochemical pActivity 5.66); ESR1 (biochemical pActivity 6.75; cellular pActivity 7.39) -> CMP8
ESR2 (biochemical pActivity 5.7) -> PD182696
ESR2 (biochemical pActivity 5.77) -> PD216778
ESR2 (biochemical pActivity 5.82) -> PD183118
ESR2 (biochemical pActivity 5.82); ESR1 (biochemical pActivity 5.61) -> WAY-204688
ESR2 (biochemical pActivity 5.82); ESR1 (biochemical pActivity 5.72) -> PD179932
ESR2 (biochemical pActivity 5.84) -> PD181403
ESR2 (biochemical pActivity 5.91); ESR1 (biochemical pActivity 8.1) -> PD084579
ESR2 (biochemical pActivity 5.91; cellular pActivity 8.35); ESR1 (biochemical pActivity 6.24; cellular pActivity 8.82); AR (biochemical pActivity 4.12) -> Alpha-Estradiol
ESR2 (biochemical pActivity 5.92); ESR1 (biochemical pActivity 5.18) -> PD179938
ESR2 (biochemical pActivity 5.95); ESR1 (biochemical pActivity 8.14) -> PD081851
ESR2 (biochemical pActivity 5.96) -> PD216802
ESR2 (biochemical pActivity 5.98); ESR1 (biochemical pActivity 5.73) -> PD180618
ESR2 (biochemical pActivity 6.02); ESR1 (biochemical pActivity 5.29) -> PD180956
ESR2 (biochemical pActivity 6.06); ESR1 (biochemical pActivity 4.99) -> PD181937
ESR2 (biochemical pActivity 6.06); ESR1 (degrader, antagonist; biochemical pActivity 7.32; drug target) -> Elacestrant
ESR2 (biochemical pActivity 6.09); HDAC6 (biochemical pActivity 7.52) -> PD082506
ESR2 (biochemical pActivity 6.13); ESR1 (biochemical pActivity 5.91) -> PD182746
ESR2 (biochemical pActivity 6.14); ESR1 (biochemical pActivity 5.21) -> PD182064
ESR2 (biochemical pActivity 6.15); ESR1 (biochemical pActivity 5.3) -> PD179829
ESR2 (biochemical pActivity 6.17); ESR1 (biochemical pActivity 6.63) -> ISOPHENOXODIOL
ESR2 (biochemical pActivity 6.25); ESR1 (biochemical pActivity 5.58) -> PD183038
ESR2 (biochemical pActivity 6.25); ESR1 (biochemical pActivity 6.28) -> Bisphenol Z
ESR2 (biochemical pActivity 6.27); ESR1 (biochemical pActivity 6.11) -> PD180002
ESR2 (biochemical pActivity 6.28); ESR1 (biochemical pActivity 5.47) -> PD183175
ESR2 (biochemical pActivity 6.36); ESR1 (biochemical pActivity 8.66) -> PD082773
ESR2 (biochemical pActivity 6.37); ESR1 (biochemical pActivity 7.24) -> PD180662
ESR2 (biochemical pActivity 6.38); ESR1 (biochemical pActivity 5.99) -> PD183346
ESR2 (biochemical pActivity 6.4); ESR1 (biochemical pActivity 7.98) -> PD084995
